Disease: night blindness
Species: Saccharomyces cerevisiae S288C
Database: Alliance of Genome Resources disease annotations
Description: A retinal disease that is characterized by difficulty or the inability to see in relatively low light.
Identifier: DOID:8499
Synonyms: nyctalopia
Parent terms: is a retinal disease; is a Vision Disorders
Child terms with annotated genes: hereditary night blindness (5)
Evidence codes: IEA electronic annotation

Associated genes (4):
- GPA1 (guanine nucleotide-binding protein subunit alpha): implicated via orthology, IEA based on GNAT1 (Hsa)
- GPA2 (guanine nucleotide-binding protein subunit alpha): implicated via orthology, IEA based on GNAT1 (Hsa)
- PDR16 (phosphatidylinositol transporter): implicated via orthology, IEA based on RLBP1 (Hsa)
- PDR17 (phosphatidylinositol transporter): implicated via orthology, IEA based on RLBP1 (Hsa)

Further genes annotated to more specific terms (3):
- CCH1 (calcium channel protein CCH1)
- STE4 (G protein subunit beta)
- YVC1 (Yvc1p)
